phosphoadenylyl-sulfate reductase (thioredoxin) activity
Candida tropicalis MYA-3404, Gene Ontology annotations

Catalysis of the reaction: adenosine 3',5'-diphosphate + H+ + sulfite + thioredoxin disulfide = 3'-phospho-5'-adenylyl sulfate + thioredoxin. Thioredoxin disulfide is the oxidized form of thioredoxin; 3'-phosphoadenosine 5'-phosphosulfate is also known as PAPS.

Identifier: GO:0004604
Synonyms: phosphoadenylyl-sulphate reductase (thioredoxin) activity
Parent terms: is a oxidoreductase activity, acting on a sulfur group of donors, disulfide as acceptor
Aspect: molecular function
Evidence codes: IEA electronic annotation

Genes annotated directly (1):
- MET16 (phosphoadenylyl-sulfate reductase (thioredoxin)): enables, IEA
